Organism: Saccharomyces cerevisiae
Source: YeastEnrichr library GO Biological Process 2018
Set type: genes annotated to a Gene Ontology biological process

Genes (10):
- DIG1 (Dig1p)
- DIG2 (Dig2p)
- FKH1 (forkhead family transcription factor FKH1)
- FKH2 (forkhead family transcription factor FKH2)
- IME4 (mRNA (N6-adenosine)-methyltransferase)
- MUM2 (Mum2p)
- NRG1 (transcriptional regulator NRG1)
- NRG2 (Nrg2p)
- SFL1 (Sfl1p)
- SLZ1 (Slz1p)

Gene list: negative regulation of pseudohyphal growth (GO:2000221)
